# Ngb

Organism: Mus musculus
Source: miEAA, NPInter mature

microRNAs (8):
mmu-miR-705 mmu-miR-30b-3p mmu-miR-129-2-3p mmu-miR-668-3p mmu-miR-30c-1-3p mmu-miR-92a-2-5p mmu-miR-491-5p mmu-miR-483-3p
